Organism: Homo sapiens
Source: miEAA, NPInter mature

microRNAs (1):
- hsa-miR-324-3p

microRNA set: RP11-543N12.1
